Organism: Homo sapiens
Source: miEAA, miRTarBase mature

microRNAs (5):
- hsa-let-7b-5p
- hsa-miR-1229-3p
- hsa-miR-16-5p
- hsa-miR-375-3p
- hsa-miR-92a-3p

microRNA set: AHCYL1
